Midodrine
Homo sapiens, Harmonizome dataset DrugBank Drug Targets

An aromatic ether that is 1,4-dimethoxybenzene which is substituted at position 2 by a 2-(glycylamino)-1-hydroxyethyl group. A direct-acting sympathomimetic with selective alpha-adrenergic agonist activity, it is used (generally as its hydrochloride salt) as a peripheral vasoconstrictor in the treatment of certain hypotensive states. The main active moiety is its major metabolite, deglymidodrine. (Chemical Entities of Biological Interest Ontology, CHEBI_6933)

Link: http://www.drugbank.ca/drugs/DB00211
Set type: drug
Association: protein-drug associations by manual literature curation
Measurement: association by literature curation

Genes (5):
- CYP2D6 (cytochrome P450 family 2 subfamily D member 6 (gene/pseudogene))
- ADRA1D (adrenoceptor alpha 1D)
- SLC15A1 (solute carrier family 15 member 1)
- ADRA1B (adrenoceptor alpha 1B)
- ADRA1A (adrenoceptor alpha 1A)
